microRNA set: regulation of cytosolic calcium ion concentration (GO:0051480)
Species: Homo sapiens
Database: miEAA, GO Annotations indirect mature

microRNAs (501):
hsa-miR-766-5p, hsa-miR-365a-5p, hsa-miR-769-5p, hsa-miR-6500-3p, hsa-miR-7106-3p, hsa-miR-548c-5p, hsa-miR-483-3p, hsa-miR-15a-5p, hsa-miR-4779, hsa-miR-6758-5p, hsa-miR-548av-5p, hsa-miR-4424, hsa-miR-23a-5p, hsa-miR-1266-3p, hsa-miR-548ac, hsa-miR-31-5p, hsa-miR-3929, hsa-miR-7106-5p, hsa-miR-6783-5p, hsa-miR-765, hsa-miR-532-3p, hsa-miR-6764-5p, hsa-miR-6752-3p, hsa-miR-664a-3p, hsa-miR-584-3p,
hsa-miR-552-3p, hsa-miR-302c-3p, hsa-miR-6734-3p, hsa-miR-4319, hsa-miR-523-5p, hsa-miR-130a-3p, hsa-miR-548am-3p, hsa-miR-4445-5p, hsa-miR-526b-3p, hsa-miR-4502, hsa-miR-520a-3p, hsa-miR-6731-5p, hsa-miR-1276, hsa-miR-5192, hsa-miR-33a-5p, hsa-miR-5583-5p, hsa-miR-497-5p, hsa-miR-454-3p, hsa-miR-27b-3p, hsa-miR-5002-5p, hsa-miR-3140-3p, hsa-miR-6825-5p, hsa-miR-3909, hsa-miR-576-5p, hsa-miR-4775,
hsa-miR-4691-5p, hsa-miR-216a-3p, hsa-miR-6854-5p, hsa-miR-143-5p, hsa-miR-500a-5p, hsa-miR-4282, hsa-miR-4738-3p, hsa-miR-6746-5p, hsa-miR-100-5p, hsa-miR-519c-5p, hsa-miR-513c-3p, hsa-miR-4277, hsa-miR-30e-3p, hsa-let-7b-5p, hsa-miR-4672, hsa-miR-6840-3p, hsa-miR-4276, hsa-miR-329-5p, hsa-miR-1270, hsa-miR-372-3p, hsa-miR-15b-5p, hsa-miR-106b-5p, hsa-miR-569, hsa-miR-3199, hsa-miR-452-3p,
hsa-miR-30a-5p, hsa-miR-6881-3p, hsa-miR-2355-3p, hsa-let-7e-5p, hsa-miR-676-3p, hsa-miR-4674, hsa-miR-193b-3p, hsa-miR-550a-3p, hsa-miR-4797-5p, hsa-miR-642a-5p, hsa-miR-548a-5p, hsa-miR-548ay-5p, hsa-miR-122b-5p, hsa-miR-548au-5p, hsa-miR-4732-3p, hsa-miR-6812-3p, hsa-miR-323b-3p, hsa-miR-4748, hsa-miR-559, hsa-miR-4753-5p, hsa-miR-4750-3p, hsa-miR-1260a, hsa-miR-6808-5p, hsa-miR-3977, hsa-miR-6727-3p,
hsa-miR-4999-5p, hsa-miR-6509-5p, hsa-miR-4717-5p, hsa-miR-4723-3p, hsa-miR-1277-5p, hsa-miR-6814-5p, hsa-miR-3135b, hsa-miR-200c-5p, hsa-miR-4786-3p, hsa-miR-5571-5p, hsa-let-7a-5p, hsa-miR-19a-3p, hsa-miR-107, hsa-miR-548aq-5p, hsa-miR-3681-3p, hsa-miR-423-3p, hsa-miR-548i, hsa-miR-488-5p, hsa-miR-6893-5p, hsa-miR-548x-3p, hsa-miR-181c-5p, hsa-miR-6742-3p, hsa-miR-548l, hsa-miR-1273h-3p, hsa-miR-6761-5p,
hsa-miR-3184-5p, hsa-miR-23b-3p, hsa-miR-3150b-5p, hsa-miR-1915-3p, hsa-miR-6884-5p, hsa-miR-873-5p, hsa-miR-340-5p, hsa-miR-548ah-5p, hsa-miR-378g, hsa-miR-4747-3p, hsa-miR-98-5p, hsa-miR-518d-5p, hsa-miR-26b-5p, hsa-miR-520g-3p, hsa-miR-548h-3p, hsa-miR-4438, hsa-miR-922, hsa-miR-4295, hsa-miR-324-3p, hsa-miR-3973, hsa-miR-518f-5p, hsa-miR-548bb-3p, hsa-miR-520e-3p, hsa-miR-4290, hsa-miR-6738-5p,
hsa-miR-4540, hsa-miR-138-1-3p, hsa-miR-556-5p, hsa-miR-6165, hsa-miR-4264, hsa-miR-6873-3p, hsa-miR-27a-3p, hsa-miR-4713-5p, hsa-miR-1827, hsa-miR-4797-3p, hsa-miR-4271, hsa-miR-548o-5p, hsa-miR-194-5p, hsa-miR-5697, hsa-miR-4524b-3p, hsa-miR-19b-3p, hsa-miR-485-5p, hsa-miR-4786-5p, hsa-miR-181d-5p, hsa-miR-199a-3p, hsa-miR-520b-3p, hsa-miR-3201, hsa-miR-1537-5p, hsa-miR-216b-5p, hsa-miR-374c-5p,
hsa-miR-4463, hsa-miR-877-3p, hsa-miR-335-5p, hsa-miR-93-5p, hsa-miR-34b-3p, hsa-miR-3944-5p, hsa-miR-500b-5p, hsa-let-7i-5p, hsa-miR-302d-3p, hsa-let-7c-5p, hsa-miR-6515-3p, hsa-miR-208b-5p, hsa-miR-196b-5p, hsa-miR-6892-3p, hsa-miR-505-5p, hsa-miR-3150a-5p, hsa-miR-4771, hsa-miR-33b-5p, hsa-miR-548k, hsa-miR-124-3p, hsa-miR-1306-5p, hsa-miR-331-3p, hsa-miR-4653-3p, hsa-miR-140-3p, hsa-miR-5704,
hsa-miR-375-3p, hsa-miR-221-3p, hsa-miR-4673, hsa-miR-1297, hsa-miR-423-5p, hsa-miR-6780b-5p, hsa-miR-522-5p, hsa-miR-218-5p, hsa-miR-34a-5p, hsa-miR-7113-3p, hsa-miR-4517, hsa-miR-3680-3p, hsa-miR-301a-3p, hsa-miR-6778-5p, hsa-miR-6838-3p, hsa-miR-4514, hsa-miR-18a-3p, hsa-miR-4671-3p, hsa-miR-323a-5p, hsa-miR-5004-3p, hsa-miR-33a-3p, hsa-miR-196a-5p, hsa-miR-583, hsa-miR-6072, hsa-miR-498-5p,
hsa-miR-4437, hsa-miR-4470, hsa-miR-5581-3p, hsa-miR-4464, hsa-miR-6778-3p, hsa-miR-519b-5p, hsa-miR-662, hsa-miR-548am-5p, hsa-miR-4722-3p, hsa-miR-25-3p, hsa-miR-4735-5p, hsa-miR-302b-3p, hsa-miR-301b-3p, hsa-miR-665, hsa-miR-1913, hsa-let-7g-5p, hsa-miR-7844-5p, hsa-miR-627-3p, hsa-miR-548w, hsa-miR-548b-3p, hsa-miR-16-5p, hsa-miR-4324, hsa-miR-4469, hsa-miR-4760-3p, hsa-miR-208a-5p,
hsa-miR-548bb-5p, hsa-miR-548z, hsa-let-7d-5p, hsa-miR-548ae-5p, hsa-miR-6734-5p, hsa-miR-302a-3p, hsa-miR-4722-5p, hsa-miR-8054, hsa-miR-186-5p, hsa-miR-320a-3p, hsa-miR-548ak, hsa-miR-338-5p, hsa-miR-527, hsa-miR-4649-3p, hsa-miR-7110-3p, hsa-miR-8068, hsa-miR-1914-3p, hsa-miR-32-3p, hsa-miR-5194, hsa-miR-6878-5p, hsa-miR-2116-3p, hsa-miR-6083, hsa-miR-3609, hsa-miR-449b-3p, hsa-miR-4465,
hsa-miR-1911-3p, hsa-miR-128-3p, hsa-miR-4495, hsa-miR-4436b-5p, hsa-miR-3675-3p, hsa-miR-30c-2-3p, hsa-miR-1343-3p, hsa-miR-142-3p, hsa-miR-605-5p, hsa-miR-194-3p, hsa-miR-151b, hsa-miR-548ab, hsa-miR-3133, hsa-miR-1261, hsa-miR-5687, hsa-miR-520c-5p, hsa-miR-190a-3p, hsa-miR-1236-3p, hsa-miR-2276-5p, hsa-miR-4458, hsa-miR-4468, hsa-miR-7849-3p, hsa-miR-6886-3p, hsa-miR-181a-2-3p, hsa-miR-362-5p,
hsa-miR-7852-3p, hsa-miR-4740-3p, hsa-miR-151a-5p, hsa-miR-3183, hsa-miR-4433b-3p, hsa-miR-30a-3p, hsa-miR-519a-5p, hsa-miR-6818-3p, hsa-miR-589-3p, hsa-miR-3173-3p, hsa-miR-6771-5p, hsa-miR-154-5p, hsa-miR-5684, hsa-miR-670-5p, hsa-miR-6792-3p, hsa-miR-548ah-3p, hsa-miR-7151-3p, hsa-miR-17-5p, hsa-miR-1206, hsa-miR-2053, hsa-miR-4256, hsa-miR-2278, hsa-miR-4666a-3p, hsa-miR-548as-5p, hsa-miR-3662,
hsa-miR-6788-5p, hsa-miR-195-5p, hsa-miR-365b-5p, hsa-miR-331-5p, hsa-miR-526a-5p, hsa-miR-106a-5p, hsa-miR-3922-5p, hsa-miR-21-5p, hsa-miR-548ap-5p, hsa-miR-2054, hsa-miR-1233-5p, hsa-miR-25-5p, hsa-miR-7847-3p, hsa-miR-548ad-5p, hsa-miR-4796-3p, hsa-miR-4311, hsa-miR-4691-3p, hsa-miR-6891-5p, hsa-miR-4693-3p, hsa-miR-6499-3p, hsa-miR-92b-3p, hsa-miR-548ar-5p, hsa-miR-23a-3p, hsa-miR-1260b, hsa-miR-876-3p,
hsa-miR-548aj-3p, hsa-miR-23b-5p, hsa-miR-642b-5p, hsa-miR-6845-3p, hsa-miR-744-5p, hsa-miR-484, hsa-miR-1295b-3p, hsa-miR-939-3p, hsa-miR-4726-3p, hsa-miR-10b-3p, hsa-miR-504-3p, hsa-miR-181a-5p, hsa-miR-6749-3p, hsa-miR-203a-5p, hsa-miR-494-3p, hsa-miR-204-5p, hsa-miR-20b-5p, hsa-miR-26a-5p, hsa-miR-548t-5p, hsa-miR-199a-5p, hsa-miR-345-3p, hsa-miR-4639-5p, hsa-miR-653-5p, hsa-miR-22-3p, hsa-miR-519d-3p,
hsa-miR-149-5p, hsa-miR-4725-3p, hsa-miR-4478, hsa-miR-4789-3p, hsa-miR-3652, hsa-miR-548y, hsa-miR-130b-3p, hsa-miR-597-3p, hsa-miR-4482-3p, hsa-let-7f-5p, hsa-miR-202-3p, hsa-miR-6747-3p, hsa-miR-548d-5p, hsa-miR-424-5p, hsa-miR-103a-3p, hsa-miR-655-3p, hsa-miR-6509-3p, hsa-miR-520d-3p, hsa-miR-5190, hsa-miR-5693, hsa-miR-6890-3p, hsa-miR-660-3p, hsa-miR-3655, hsa-miR-4313, hsa-miR-3129-3p,
hsa-miR-3927-3p, hsa-miR-1-3p, hsa-miR-940, hsa-miR-182-3p, hsa-miR-548h-5p, hsa-miR-125a-5p, hsa-miR-6891-3p, hsa-miR-4768-3p, hsa-miR-215-5p, hsa-miR-518e-5p, hsa-miR-30c-1-3p, hsa-miR-8085, hsa-miR-150-5p, hsa-miR-20a-5p, hsa-miR-4791, hsa-miR-548az-5p, hsa-miR-670-3p, hsa-miR-8052, hsa-miR-3606-3p, hsa-miR-6077, hsa-miR-4328, hsa-miR-203b-3p, hsa-miR-7156-3p, hsa-miR-6753-5p, hsa-miR-152-5p,
hsa-miR-4777-5p, hsa-miR-32-5p, hsa-miR-192-5p, hsa-miR-6730-5p, hsa-miR-2113, hsa-miR-1976, hsa-miR-4718, hsa-miR-7160-5p, hsa-miR-548ae-3p, hsa-miR-520c-3p, hsa-miR-6806-5p, hsa-miR-6783-3p, hsa-miR-5698, hsa-miR-4430, hsa-miR-4711-3p, hsa-miR-34c-5p, hsa-miR-548aq-3p, hsa-miR-3941, hsa-miR-203a-3p, hsa-miR-6838-5p, hsa-miR-4645-5p, hsa-miR-3614-5p, hsa-miR-5087, hsa-miR-6769b-3p, hsa-miR-5011-5p,
hsa-miR-6852-5p, hsa-miR-15a-3p, hsa-miR-4500, hsa-miR-4263, hsa-miR-513a-3p, hsa-miR-6831-5p, hsa-miR-223-3p, hsa-miR-548n, hsa-miR-4491, hsa-miR-466, hsa-miR-4529-5p, hsa-miR-615-3p, hsa-miR-5193, hsa-miR-29b-2-5p, hsa-miR-7159-3p, hsa-miR-302e, hsa-miR-548j-5p, hsa-miR-5700, hsa-miR-938, hsa-miR-4692, hsa-miR-4643, hsa-miR-548d-3p, hsa-miR-302a-5p, hsa-miR-6817-3p, hsa-miR-7158-3p,
hsa-miR-122-5p, hsa-miR-576-3p, hsa-miR-24-3p, hsa-miR-4657, hsa-miR-520h, hsa-miR-34b-5p, hsa-miR-518a-5p, hsa-miR-548j-3p, hsa-miR-409-3p, hsa-miR-6872-3p, hsa-miR-3166, hsa-miR-6831-3p, hsa-miR-373-3p, hsa-miR-7-5p, hsa-miR-1224-3p, hsa-miR-6852-3p, hsa-miR-3666, hsa-miR-9-5p, hsa-miR-125b-5p, hsa-miR-548b-5p, hsa-miR-4279, hsa-miR-181b-5p, hsa-miR-1238-3p, hsa-miR-6715b-3p, hsa-miR-365a-3p,
hsa-miR-92a-3p
